Ribosome: signal recognition
Caenorhabditis elegans, WormCat

Genes (5):
F21D5.7 F25G6.8 F37F2.2 srpa-72 ZK512.4
